Set: GOMF_OXIDOREDUCTASE_ACTIVITY_ACTING_ON_CH_OR_CH2_GROUPS
Species: Homo sapiens
Database: MSigDB 2026.2.Hs, GO molecular function
Description: oxidoreductase activity, acting on CH or CH2 groups
Exact source: GO:0016725

Members (13):
ACOX2 AOX1 COX15 CYP1A2 CYP2C8 CYP2C9 CYP3A4 RRM1 RRM2 RRM2B VKORC1 VKORC1L1 XDH
